# cellularization cleavage furrow

Organism: Danio rerio
Source: Gene Ontology annotations
Aspect: cellular component
Evidence codes: IBA biological aspect of ancestor

A plasma membrane invagination at the site of separation of a multi-nucleate cell or syncytium into individual cells.

Genes annotated directly (1):
- klhdc8b (kelch domain containing 8B): is active in, IBA

Identifier: GO:0110070
Parent terms: is a plasma membrane region
